# selenoneine biosynthetic process

Organism: Candida dubliniensis CD36
Source: Gene Ontology annotations
Aspect: biological process
Evidence codes: IEA electronic annotation

The chemical reactions and pathways resulting in the formation of selenoneine.

Genes annotated directly (1):
- CD36_02770 (uncharacterized protein): acts upstream of or within, IEA

Identifier: GO:1903257
Synonyms: selenoneine anabolism; selenoneine biosynthesis; selenoneine formation; selenoneine synthesis
Parent terms: is a amino-acid betaine biosynthetic process; is a modified histidine biosynthetic process
